# COLO-741

Organism: Homo sapiens
Source: Harmonizome dataset COSMIC Cell Line Gene CNV Profiles
Set type: cell line
Association: gene-cell line associations by copy number variation of gene across cell lines
Measurement: copy number variation by microarray

disease: carcinoma, colon (Cell Line Ontology, CLO_0002558)

High copy number (32):
MYLIP, MIR4639, EEF1E1, SCARNA27, ATXN1, NHLRC1, KDM1B, DEK, MIR548A1, RNF144B, TPMT, GMPR, RNF182, HULC, NOL7, SIRT5, RANBP9, MCUR1, SLC35B3, RBM24, NUP153, FAM8A1, STMND1, CD83, LOC100506207,
CAP2, KIF13A, PRL, HDGFL1, ID4, JARID2, DTNBP1

Low copy number (10):
PABPC4L, IQGAP2, FOXO3, AFG1L, SNX3, EGOT, ITPR1, UGT2B15, PDE4D, FFAR3
